# PMC10350077-media-4.xlsx-Neuron Phospho Down 500 EnrichR-Term 2

Organism: Homo sapiens
Source: Enrichr library Rummagene signatures
Set type: gene sets mined from supplementary tables of open-access papers
Resource: https://rummagene.com/

Labelled down (44):
CDC14A, DUSP22, CDC14B, PTPRE, PPP4C, PPP1CA, PTPN1, PTPRF, PTPN23, PPM1G, PTPRH, PTPN12, PTPN11, PTPRT, CTDSPL, CTDSP1, SCP2, PTPN2, SSH1, PDP1, PTPN13, PTEN, PTPN6, PHLPP1, PTPRO,
PTP4A3, PDP2, PTPRA, PTPRC, ACP1, PPP2CA, PPP6C, PPP5C, CDC14C, PPP3CA, PPM1B, PTPRB, PHLPP2, PTPRZ1, PPM1A, PTPRJ, PHPT1, BDP1, PPM1F

Study: PMC10350077
